Relations of Homo sapiens HYAL3 in curated interaction databases, through Pathway Commons

HYAL3 interacts with BOLL (IntAct/BioGRID) [PMID 32296183]; CAMK2A (IntAct/BioGRID) [PMID 32296183]; CANX (IntAct/BioGRID) [PMID 28514442, 33961781]; CLGN (BioGRID) [PMID 33961781]; CNPY3 (BioGRID) [PMID 36966971]; DAB1 (IntAct/BioGRID) [PMID 25416956]; HNF4A (BIND) [PMID 14988562]; PTER (IntAct/BioGRID) [PMID 28514442, 33961781]; SLC22A2 (IntAct/BioGRID) [PMID 21988832]; TGOLN2 (BioGRID) [PMID 35696571].